Phenotype: chemical compound accumulation: decreased (N-ribosylnicotinamide)
Species: Saccharomyces cerevisiae S288C
Database: Saccharomyces Genome Database phenotype annotations
Parent terms: is a chemical compound accumulation: decreased

Genes whose perturbation gives this phenotype (2):
- NPT1 (nicotinate phosphoribosyltransferase): null, classical genetics, reduction in intracellular nicotinamide riboside (NR) relative to wt PMID:41999890
- PHO8 (alkaline phosphatase PHO8): null, classical genetics PMID:21349851; null, classical genetics, significant reduction in intracellular nicotinamide riboside (NR) concentration relative to wt PMID:41999890
